Organism: Xenopus laevis
Source: Alliance of Genome Resources disease annotations
Evidence codes: IEA electronic annotation

Associated genes (1):
- nup107.S (nucleoporin 107kDa S homeolog): implicated via orthology, IEA based on NUP107 (Hsa)

Disease: Galloway-Mowat syndrome 7
A Galloway-Mowat syndrome that has material basis in homozygous or compound heterozygous mutation in the NUP107 gene on chromosome 12q15.
Identifier: DOID:0061290
Synonyms: GAMOS7
Parent terms: is a autosomal recessive disease; is a Galloway-Mowat syndrome
